regulation of reactive oxygen species metabolic process (GO:2000377)
Rattus norvegicus, miEAA, GO Annotations indirect mature

microRNAs (3):
rno-miR-132-3p, rno-miR-19b-3p, rno-miR-212-3p
